Organism: Homo sapiens
Source: Harmonizome dataset HMDB Metabolites of Enzymes
Set type: metabolite
Association: protein-metabolite associations by manual literature curation
Measurement: association by literature curation

Genes (77):
PLA2G4C, ATP11B, PITPNM2, PCYT1A, SCGB1A1, PLB1, PLCD3, ATP8A2, PLA2G4E, PLSCR4, ABCB4, PNPLA6, PLA2G2C, PLSCR5, LYPLA1, ATP10A, ATP11A, ATP9A, ATP8B3, PLA2G4F, PLA2G4A, PLSCR3, CLC, MOGAT2, PLA2G2F,
LRAT, ATP8B1, PLA2G15, PLD6, PTDSS1, LPCAT1, PCTP, PLD1, PLA2G3, PITPNB, PITPNM3, ATP8B2, LCAT, CHKA, PLA2G2E, ATP8A1, SGMS2, PLA2G12B, LPCAT2, LYPLA2, SGMS1, PCYT1B, PLSCR1, PLD3, CEPT1,
ATP11C, PLA2G5, PITPNM1, ATP10D, PLTP, PLSCR2, APOA5, PLA2G4B, ATP8B4, PEMT, PLA2G10, PLA2G4D, CHPT1, ARFGAP1, PLA2G6, PLA2G1B, PLD4, PLA2G12A, ATP10B, PEBP4, PLA2G2A, LPCAT3, PLD2, BDH1, PEBP1,
PITPNA, PLA2G2D

Gene set: PC(22:5(7Z,10Z,13Z,16Z,19Z)/20:3(8Z,11Z,14Z))
Link: http://www.hmdb.ca/metabolites/HMDB08705
